Organism: Homo sapiens
Source: MSigDB 2026.2.Hs, Human Phenotype Ontology

Members (374):
SLC20A2, PSTPIP1, UNC93B1, WAS, DGCR8, TMEM270, SMAD4, SETD2, GP1BB, XPR1, MDH2, BRCA2, ATP6V0A2, MMP1, SAMD9, FBXO22, CTNS, AP2S1, SEC24C, NR3C1, BCL2, SERPINA6, FTL, EHHADH, ALDOA,
LAMB3, NNT, ESS2, WT1, CCBE1, FH, CCDC134, SLC7A7, HAMP, ATIC, DIS3L2, SDHA, COG2, SDHD, HIRA, CAMKMT, GEMIN4, UNC45A, JAM2, CLDN19, RMRP, IL36RN, MIR140, ALAD, SLC13A1,
NDUFAF6, MRAP, TICAM1, CNNM2, ORAI1, GATA3, ABCB6, GNA11, HMBS, MT-CO1, CACNA1C, CPT2, FOCAD, ALG12, DMP1, ATP6AP1, AVPR2, CDC73, DNAJC30, LRP6, FARSB, HBB, DSG1, IVD, KCNJ5,
SCNN1B, NR3C2, SLC33A1, HADHA, BMPR1A, ARNT2, MYORG, CLCN7, FAM111A, SLC34A1, TERT, LYST, BCS1L, EGF, AP1B1, SCNN1A, NAA60, ETHE1, TLR3, MAX, SLC26A3, OBSCN, CYP24A1, NDUFB8, EIF4H,
CLCN5, PRKAR1A, CACNA1S, LPIN1, MC2R, CYP2R1, TRIP13, KLHL3, STAB1, TMPRSS6, GPC3, RFC2, DEF6, TSFM, CYP17A1, SLC4A2, KDM6B, CLCN2, VHL, PRF1, CARD9, MT-CO3, COMT, PBX1, CUL3,
HSD11B1, PAX2, CYP11B2, KCNJ2, PHEX, CLDN10, SNX10, CYP3A4, SLC31A1, AFG2A, SDHAF2, NOTCH3, VDR, POLG2, FKBP6, TBX1, RYR1, BSND, SLC4A4, LIMK1, NFKB2, FAT4, BMP2, BMP6, FOXP1,
ADCY10, VPS37D, SLC25A38, AP1S1, GATM, DGCR2, REST, OCRL, GTF2IRD1, OSTM1, APC2, GCM2, ALG8, CLCNKB, NCF1, EPAS1, SLC30A10, IFT122, CCND1, FGF23, TXNRD2, TBX19, GNAS-AS1, GABRA3, ANKH,
H6PD, SLC9A3, SLC12A3, CMPK2, TBCE, CAV1, TDP2, SDHC, PIGA, ELP1, PLVAP, SLC26A1, PTH, CDKN1C, ZNRF3, GTF2I, PIK3C2A, TRAF3, SARS2, TNFRSF11B, COL4A3, STX16, SCN4A, LAMA3, KCNJ10,
TRIO, PKHD1, KCNN4, CYP27B1, MLXIPL, SKIC2, SLC3A1, ASL, BUD23, BTK, DGCR6, PIEZO1, INPPL1, TBK1, HSD3B2, CACNA1D, STAR, PKD2, MEN1, FAM20C, TNFRSF11A, RACGAP1, GALNT3, TRIM28, HNF4A,
PCBD1, OAS2, CLIP2, RET, DNMT3A, IRF4, ARVCF, KL, AIP, WNK1, TFR2, KIF23, TRPM6, CPOX, HLA-DRB1, KCNJ1, SLC34A2, COL7A1, KCNJ18, DLST, CHD7, CTNNB1, NSD1, CDKN1B, TMEM127,
NUP214, SLC5A1, IARS1, HFE, AQP2, CA12, BTNL2, CYP11A1, POU6F2, GNAS, EIF2AK3, HJV, PPM1B, FTH1, UBR1, INVS, SLC39A4, ATP6V0A4, ABCD3, CRELD1, ATP7A, ELN, USP8, POLRMT, CYP11B1,
RREB1, SLC25A11, SYK, BAZ1B, PTH1R, CLDN16, CSF1R, SLC2A1, ATP7B, AP1S3, SCNN1G, HLA-DQA1, LDHA, RFX7, SKIC3, SLC12A1, TRNT1, KCNE3, PREPL, SLC2A2, TRPS1, SLC30A9, STX1A, TBL2, SLC39A14,
JMJD1C, SEC61A1, ATP1A1, GNB2, UFD1, SLC39A8, CP, GCSH, ZFX, ACADVL, PDGFRB, CDKN2B, KIF1B, INSR, TNFSF11, RRAGD, BCL6, ALAS2, ADAMTS3, NR0B1, HMGCS2, TIAM1, FOXP3, SLC11A2, TMEM38B,
SDHB, VMA12, CDH23, FGFR1, PKLR, DBH, DZIP1L, NF1, ALPL, MAGED2, ENPP1, CD4, SLC30A2, MBTPS1, CTR9, H19, LAMC2, GTF2IRD2, CASR, PPOX, METTL27, NHERF1, FXYD2, HSD11B2, SPINK5,
TCIRG1, HLA-DQB1, CLCNKA, CDKN2A, HADHB, SCO2, PDGFB, TP53, SLC4A1, CA2, PLEKHM1, POR, CA5A, ATP6V1B1, WNK4, ALDOB, STEAP3, USP53, PPP2R5C, SLC34A3, MARK2, SLC40A1, NHEJ1, PIGT

Set: HP_ABNORMAL_CIRCULATING_ELECTROLYTE_CONCENTRATION
Abnormal circulating electrolyte concentration. Abnormality of the homeostasis (concentration) of a monoatomic ion. [https://orcid.org/0000-0002-0736-9199]
Exact source: HP:0003111
